hypomyelinating leukodystrophy 6
Caenorhabditis elegans, Alliance of Genome Resources disease annotations

A hypomyelinating leukodystrophy characterized by infant or early childhood onset of delayed motor development and gait instability, followed by extrapyramidal movement disorders, progressive spastic tetraplegia, ataxia, hypomyelination, cerebellar atrophy, and atrophy or disappearance of the putamen that has material basis in heterozygous mutation in the TUBB4A gene on chromosome 19p13.

Identifier: DOID:0060798
Synonyms: H-ABC; HABC; HLD6; hypomyelinating leukodystrophy with atrophy of the basal ganglia and cerebellum; hypomyelination with atrophy of basal ganglia and cerebellum
Parent terms: is a autosomal dominant disease; is a hypomyelinating leukodystrophy
Evidence codes: IEA electronic annotation

Associated genes (3):
- tbb-4 (Tubulin beta-4 chain): implicated via orthology, IEA based on TUBB4A (Hsa), Tubb4a (Mmu)
- tbb-1 (Tubulin beta chain): implicated via orthology, IEA based on TUBB4A (Hsa), Tubb4a (Mmu)
- ben-1 (Tubulin beta chain): implicated via orthology, IEA based on TUBB4A (Hsa), Tubb4a (Mmu)
